Organism: Homo sapiens
Source: Harmonizome dataset DISEASES Text-mining Gene-Disease Association Evidence Scores
Set type: disease
Association: gene-disease associations from automated text-mining of biomedical literature
Measurement: association by text-mining

Genes (310):
KIF21A, PHOX2A, MFRP, CHN1, DPT, ROBO3, VANGL2, IFITM2, LMLN, HOXA1, DSE, VANGL1, DDT, MATK, SALL4, NOG, CLVS1, CACNA1F, CMSS1, NKD2, FRMD7, FZD6, PRICKLE2, CTU2, PRELID1,
NYX, NKD1, ZNF692, EBP, TMEM98, WNT11, MC1R, CRB1, MBD5, LCK, OR2B2, MAPDA, SEMA7A, ADGRG1, NR2E3, PTCH1, AMTN, KERA, GREM2, GJD2, EARS2, NMS, ZNRF3, PPT1, EPYC,
ANKRD6, CASQ2, GLRB, FRAT2, ZC3H13, DPAGT1, FUS, LAMA3, SULT2B1, CELSR1, VSX2, SURF1, SCRIB, CHRNG, CBARP, FMN1, NLK, FGF13, DUSP22, BMP2K, DAAM2, SSNA1, UBE2A, FBLIM1, FRAT1,
ECEL1, PDLIM1, KCNV2, OVGP1, EFNB1, PMM2, FOXF2, PRICKLE1, RP2, FOXC2, WDFY2, CHD7, CTDP1, RASGRF1, LCA5, RAB2A, FZD3, GUCY2D, VIPR2, HOXB1, IKBKG, PDE6D, CELSR2, FGF17, DAAM1,
CRYBA4, CRLF1, PER1, PIN1, FOXQ1, FRZB, CASQ1, COPA, NBPF1, FOXC1, EFNB3, FOXL2, WNT5B, CYCS, WDHD1, DVL3, BMP8B, PITX2, EVC2, RAI1, CTSC, ALDH1A2, CCDC27, CHRND, AMBN,
RDH12, SPAG7, RNF34, ALK, RAB2B, OSTM1, KARS1, CELSR3, PCDH11Y, COL9A1, FXR2, MAP3K7, MTM1, ACTC1, BEST1, SIM2, WNT5A, DVL2, TRDN, PAF1, HES4, AXL, FUT2, WNT3, PRKCZ,
CRYBB1, PCDH11X, LSR, DLG1, CLCN6, CUTA, MCM8, TGFBR3, CFAP74, TBCE, HRK, MON1A, SDCBP, TGFBI, NOTCH1, OSCAR, CLCN7, ZIC2, RORA, LARS1, APPL1, RSPO1, EVC, NUMA1, RS1,
GADD45G, CDKN2A, TCIRG1, PEX19, FGFR2, TYR, TNFRSF4, SETX, CUL1, GCNT2, FYB1, PDE6B, NDUFB9, SDC4, INTS11, NOL3, OMG, FUT3, MYDGF, PTK7, RPGRIP1, MITF, DVL1, HTN3, PTPRN2,
THBS2, ADAMTS1, ERBB4, VSX1, YARS1, JMJD6, CA8, STAT2, PAX6, COL11A1, KCNJ10, EREG, FZD4, MERTK, TTPA, PANK2, ENAM, SOX2, GNB1, MAP2K4, NRL, HEXA, CEP290, CLCN1, NPR1,
DAND5, GUCY2C, SIX3, HSD17B1, OCA2, LMX1B, BUB1B, OPRM1, CNTN2, APBB1, GK, EFNB2, SARS1, PLA2G6, BTC, HNF4A, WIPF2, LMNB1, FGFR3, TYRP1, ADAMTS5, NCSTN, PRSS21, PRL, BSG,
LAX1, CXCR5, UBE2S, SEMA3A, UBE2K, EP300, F3, GLO1, FGF8, MGAT5, TBP, PPP1R12A, HEXB, CADM1, IDS, FGF19, FN1, ATP7B, PIDD1, HCRT, MBP, TPH1, AQP4, ABCA4, TTR,
GOLPH3, PLAT, AGT, PSEN1, LRP2, PTER, ADCYAP1, MNX1, IFNB1, SERPINA7, DMPK, TF, CREBBP, AREG, NF1, NPHS2, COL2A1, PKD1P6, FOXP2, BCHE, ATXN3, F12, DNM2, CA2, ACAN,
AXIN1, PKD1, FGF1, OXA1L, SUMO2, ASPH, PPARA, WNT3A, CXCL12, OR10T2

Gene list: hyperopia
